Organism: Homo sapiens
Source: ChEA3 tissue library, fibroblast
Content: genes co-expressed with the factor in samples of this tissue

Co-expressed genes (300):
MED14P1, PAICSP3, RP11-32B5.5, TOMM22P3, DPPA2P1, HTR3E, AC007279.2, AC097721.1, RP11-552J9.12, AC002984.2, EIF4A1P3, ABITRAMP1, SLC25A6P4, GRAMD4P8, AC006195.2, CTD-2244C20.1, VDAC2P1, CH17-262O2.1, HCG4P8, RP11-113A11.3, MLN, SDHCP1, GNG10P1, RP4-614C10.4, CDK5P1,
TXLNA, RP1-181J22.1, SLC9B1P1, RP11-31K23.1, RP11-355K23B.1, AC006328.1, AC012005.2, AC004074.4, HAL, RPL21P121, CTB-20D2.1, AC004383.3, RP11-322L17.1, RPL36AP29, RP11-54J7.2, RP4-593M8.1, WDR91, RP11-229P13.27, AL590762.7, KIF25, FAM89B, ATP5F1AP1, RP11-172C16.4, OR2A7, C6orf62,
RPL7P7, RP11-747H12.5, CTD-3193K9.1, IGBP1P5, ZRSR2P1, RP3-329A5.1, ATP5PBP3, AXL, TSNAXIP1, HNRNPA1P72, CRACR2B, ARB2A, PPP1CB, AC009303.3, AC092580.1, CTD-2611O12.6, CH17-472G23.1, MPL, RP4-641G12.4, FDPSP6, RP5-925F19.1, NUTF2P8, AC104634.3, PWWP2AP1, L3MBTL3,
ORAI3, RPL5P33, POU4F3, CCER2, CUBNP2, RPS4Y2, GFI1, GUSBP6, RPSAP37, DDC, RP11-395C3.1, ATOH1, CH17-248H7.2, ADAM11, FDPSP5, NPM1P12, MDK, GOLGA8Q, LINC02881, TPMTP4, GAPDHP64, FAM114A1, DEFB122, CEACAM4, RP11-841C19.1,
SRSF6, CHCHD2P11, RPL5P17, SEC22B, JKAMPP1, DYNLL1P4, CDX1, RP11-562A8.1, SS18L2P1, RP1-182O16.2, ARF6, RPL5P6, TCEAL1, CYCSP43, RPL7AP65, MIER1, RP5-988G15.1, RP11-478B9.2, CAPS2, URGCP-MRPS24, RP11-561C5.7, AOX2P, SLC9A9, ERMAP, NPM1P34,
PPIAP28, GAPDHP24, CA7, SLC39A11, CTA-313A17.3, CPA3, RP11-118D22.3, SLX9P3, HNRNPA1P24, AC090945.1, RPL37P1, FMO4, EEF1GP1, RP11-326E7.1, RPS3AP4, HMGN2P41, PXK, LAGE3, RP11-552J9.6, EEF1A1P2, RPL3P5, CTB-162E12.1, AMIGO3, FTCDNL1, LYPLA1P2,
MRPL50P4, RP13-977J11.5, CYP4F60P, RP11-288G3.4, UBE2CP1, UBL7, CYP4F12, HSPE1P4, RP11-63P12.2, SLC25A5P1, HSPE1P25, CYP4F25P, CTTN, CAPZA1, GAPDHP74, RPS16P9, RPS23P2, NUP210L, AC104698.2, AC097523.1, DNAJC3, NDUFAF4P3, RP11-9G10.1, AC104843.3, CENPCP1,
RP11-141C7.2, RP11-96J19.1, CTSL3P, BICC1, RPL21P127, FAM166AP7, PGR, CTB-152G17.5, AP000797.1, AC107983.4, RP11-64K7.1, AC073464.11, GOLGA6L16P, RP11-755J8.1, PRELID3BP3, RP4-535B20.2, TMEM219, FKBP1C, RP1-72A23.1, RP11-190G13.4, PYCARD, OMA1, GAPDHP2, RP11-494K3.2, SAR1AP4,
TNFAIP2, RP3-521E19.3, LSM12, TMEM263, BTF3P4, CCDC159, RPL5P31, NDUFA5P1, MTND1P32, RHBDL1, ARMCX6, RP11-20O24.4, RPL3P12, CYP1A1, DRC2, PIP4K2A, RP11-94P14.1, RP5-1056L3.3, RP11-420H19.3, AC023128.2, CCL1, ARID5B, EIF3EP1, RPL21P12, RP11-173A8.2,
AMZ2P1, RP11-115M14.1, PSMB10, PPWD1, GGTLC5P, RP11-463H24.1, RP11-12A20.6, VPS28, RRAD, RPL7P42, RP11-1G11.2, RP11-302K17.3, CTD-2515C13.1, WASHC2EP, EEF1A1P21, CASP1, SLC50A1, RP11-267J23.1, DRC5, PDCL3P3, P2RY6, EFNA4, RP11-419N10.5, RP11-330L19.2, PSG10P,
SPATA1, AC006445.7, PEX12P1, CFAP91, SLC7A4, CR848007.2, TMEM35B, BTF3P12, SUGT1P3, TBL1XR1, FEV, ZNF404, NANOGNBP3, RP3-469D22.1, CLEC4C, LGALS17A, GS1-124K5.9, ADAMTS7P4, TMEM239, EEF1GP7, RP11-353H3.1, RP11-798G7.4, RP11-468E2.4, RP5-1118D24.2, SYPL1,
PKIG, RP3-359N14.1, RP11-85G20.2, SRP68P1, CYP4F62P, AC000078.5, RP1-232L24.4, C17orf78, RAP2B, FNIP1, RP11-234B24.6, GLTP, MZB1, RPS26P30, TMOD4, ZDHHC12, ZDHHC8BP, CNN2P4, PPP2R5C, RP11-51L5.1, C16orf86, RPL15P20, PSME2P2, RP11-146F11.2, SAR1A

Transcription factor: LBX2 (ladybird homeobox 2)
